Gene set: pericarditis
Species: Homo sapiens
Database: Harmonizome dataset GeneRIF Biological Term Annotations
Description: A pericardium disease that is characterized by an inflammation of the pericardium and has_symptom chest pain. (Human Disease Ontology, DOID_1787)
Set type: biological term
Association: gene-biological term associations from literature-supported statements describing functions of genes
Measurement: association by literature curation

Genes (8):
ADIPOQ, CRP, LEP, NAMPT, RETN, TNFRSF1A, TNNT2, TRIM37
